# Methacholine chloride CTD 00007107

Organism: Homo sapiens
Source: Enrichr library DSigDB
Set type: genes related to a drug: targets, kinase assay hits, perturbation signatures and literature links
Resource: http://tanlab.ucdenver.edu/DSigDB/DSigDBv1.0/

Genes (15):
CFTR, CHRM1, CHRM4, CHRM5, DRD1, DRD5, FCER2, GALR3, IL1B, IL1RN, MCOLN3, MRGPRX1, NFE2L2, NPY1R, TRPC3
